# CCNT1

Organism: Homo sapiens
Source: Enrichr library BioPlex 2017
Set type: proteins that physically interact with the named protein or belong to its complex
Resource: http://bioplex.hms.harvard.edu/

Genes (12):
PIP4K2A, HEXIM1, AFF4, TMEM150A, CTSE, CDK6, COMTD1, CDK9, CACNG2, MACROH2A2, HEXIM2, ELL3
